Organism: Xenopus laevis
Source: Gene Ontology annotations
Aspect: cellular component
Evidence codes: IEA electronic annotation

Genes annotated directly: located in, IEA (5):
des.L des.S myh10.S myh11.L myh11.S

Further genes annotated to more specific terms (241):
abra.L, abra.S, actn1.L, actn1.S, adprhl1.L, adprhl1.S, ankrd2.L, ankrd2.S, arhgef25.L, arhgef25.S, arl3.S, atat1.L, atat1.S, aurka.L, aurka.S, camsap1.S, camsap2.L, camsap2.S, camsap3.L, cavin4.S, cep57l1.L, cfap126.L, cfap20.S, cimip2b.S, cimip2c.S,
clmp.L, csnk1a1.L, cspp1.L, cul3.L, cul3.S, dctn1.L, dctn4.L, dctn4.S, des.2.S, dph2.L, dst.L, dynlrb1.L, dynlrb1.S, dynlrb2.S, eml4.S, fbn1.L, fbn1.S, fbn2.L, fbn3.L, fbp2.L, fgf13.L, fkbp1a.L, fmn1.L, frg1.L, haus3l.L,
haus8.L, ift70a.S, ilk.S, ina.L, ina.S, itgb1.S, katnal1.L, katnal1.S, katnal2.L, kcnab2.L, kcnn1.S, kcnn2.L, kcnn2.S, kcnn3.L, kcnn3.S, kif11.L, kif11.S, kif2a.L, kif2c.S, kif9.S, klc1.L, klc1.S, klc4.L, klc4.S, klhl21.L,
klhl40.L, klhl40.S, krt59.L, krt61.L, krt61.S, krt62.L, krt62.S, krt7.L, krt7.S, krt78.2.L, krt78.3.L, krt78.3.S, krt78.4.L, krt78.4.S, krt78.5.L, krt78.6.L, krt78.6.S, krt78.7.L, krt78.7.S, krt78.8.L, krt78.9.L, krt78.9.S, krt78.L, krt8.2.L, krt8.2.S,
krt8.L, krt8.S, krt80.L, ldb3.L, ldb3.S, lmod1.S, lmod2.L, lmod2.S, lmod3.L, lmod3.S, map1a.S, map1b.L, map1b.S, map6.L, map6.S, mfap2.L, mfap2.S, mid1.L, mtm1.L, mtm1.S, mtmr1.L, mtmr12.L, mtmr2.L, mtmr2.S, myh1.L,
myh13.S, myh15.L, myh3.S, myh6.L, myh6.S, myom1.L, myom1.S, myoz1.L, myoz1.S, myoz2.L, myoz2.S, myoz3.L, mypn.L, mypn.S, nbr1.L, nbr1.S, neff1.L, neff1.S, nefl.L, nefl.S, nefm.L, nefm.S, nme7.L, nrap.L, nusap1.L,
nusap1.S, palld.L, palld.S, parva.L, parva.S, parvb.S, pdlim1.L, pdlim1.S, pdlim3.L, pdlim3.S, pierce1.S, prph.L, prph.S, rtn2.L, ska2.L, ska2.S, ska3.L, smn1.L, smn1.S, spast.L, spast.S, spef1.S, sptbn1.L, sqstm1.L, syne1.L,
synm.L, tcap.L, tcap.S, tekt4.S, tmem214.L, tmem74b.S, tnnc1.L, tnnc1.S, tnni1.2.L, tnni1.S, tnni2.L, tnni2.S, tnni3.L, tnni3.S, tnnt1.S, tnnt2.L, tnnt3.L, tnnt3.S, tpx2.L, tpx2.S, trim63.L, trim63.S, tuba1a.L, tuba1a.S, tuba1al.L,
tuba1b.L, tuba1b.S, tuba1c.S, tuba1cl.2.L, tuba1cl.2.S, tuba1cl.3.L, tuba1l.S, tuba4a.L, tuba4a.S, tuba5.L, tuba5.S, tuba8.L, tuba8.S, tubal3.2.L, tubal3.L, tubal3.S, tubb.L, tubb.S, tubb2b.L, tubb2b.S, tubb3.L, tubb3.S, tubb4a.L, tubb4a.S, tubb4b.L,
tubb4b.S, tubb6.L, tubb6.S, tubd1.L, tube1.L, tubg1.L, tubg1.S, tubz1.L, unc45b.L, unc45b.S, vcl.S, vim.L, vim.S, wdr1.L, wdr1.S, XB22063824.L

GO term: supramolecular fiber
A polymer consisting of an indefinite number of protein or protein complex subunits that have polymerised to form a fiber-shaped structure.
Identifier: GO:0099512
Parent terms: is a supramolecular polymer
Child terms with annotated genes: microfibril (6); contractile muscle fiber (94); elastic fiber (6); polymeric cytoskeletal fiber (147)
